follicle-stimulating hormone signaling pathway
Sus scrofa, Gene Ontology annotations

A G protein-coupled receptor signaling pathway initiated by follicle-stimulating hormone binding to its receptor on the surface of a target cell, and ending with the regulation of a downstream cellular process.

Identifier: GO:0042699
Synonyms: follicle stimulating hormone signaling pathway; follicle stimulating hormone signalling pathway; follicle-stimulating hormone signalling pathway
Parent terms: is a G protein-coupled receptor signaling pathway; is a ovulation cycle process; part of ovarian follicle development
Aspect: biological process
Evidence codes: IBA biological aspect of ancestor; IEA electronic annotation; ISS sequence or structural similarity

Genes annotated directly (2):
- FSHB (follicle stimulating hormone subunit beta): involved in, IBA
- FSHR (follicle stimulating hormone receptor): involved in, IBA; IEA; ISS
